Organism: Caenorhabditis elegans
Source: Gene Ontology annotations
Aspect: biological process
Evidence codes: IBA biological aspect of ancestor; IMP mutant phenotype

Genes annotated directly (3):
- tag-250 (Putative protein tag-250): involved in, IBA
- pgl-1 (Guanyl-specific ribonuclease pgl-1): involved in, IMP PMID:9741628
- npp-10 (Nuclear pore complex protein Nup98): involved in, IMP PMID:20335358

Further genes annotated to more specific terms (13):
csr-1, drh-3, ego-1, ekl-1, elli-1, mbk-2, meg-1, meg-2, meg-3, meg-4, pptr-1, pptr-2, sir-2.4

GO term: P granule organization
A process that is carried out at the cellular level which results in the assembly, arrangement of constituent parts, or disassembly of polar granules, cytoplasmic, non-membranous RNA/protein complex aggregates in the primordial germ cells of many higher eukaryotes.
Identifier: GO:0030719
Synonyms: polar granule organisation; polar granule organization and biogenesis
Parent terms: is a organelle organization; part of germ plasm assembly
Child terms with annotated genes: P granule assembly (10); P granule disassembly (3)
